Organism: Homo sapiens
Source: Orphanet rare diseases and associated genes

Associated genes (1):
- PNPT1 (polyribonucleotide nucleotidyltransferase 1): disease-causing germline mutation(s), PMID:35411967

Disease: Spinocerebellar ataxia type 25
Spinocerebellar ataxia type 25 (SCA25) is a very rare subtype of type I autosomal dominant cerebellar ataxia (ADCA type I). It is characterized by cerebellar ataxia and prominent sensory neuropathy.
Identifier: ORPHA:101111
Parent terms: is a Autosomal dominant cerebellar ataxia type I
